Compounds and their targets, DGIdb
Organism: Homo sapiens

ALRT 1550: RORB (inhibitor; GuideToPharmacology); RORC (inhibitor; GuideToPharmacology)
2,4-DINITRO-PHENYLAMINE: RORC (DTC)
ACTEIN: RORC (DTC)
CUMENE HYDROPEROXIDE: RORC (DTC); ALOX15 (DTC); ESR1 (DTC)
2,3,4,6-TETRACHLORO-PHENOL: RORC (DTC); NFE2L2 (DTC); TP53 (DTC)
JNJ-3534: RORC (TTD)
ESR0114: RORC (TTD)
JTE-451: RORC (TTD)
ARN-6039: RORC (TTD)
VTP-43742: RORC (TTD)
BBI-6000: RORC (TTD)
GNE-3500: RORC (agonist; GuideToPharmacology)
SR1555: RORC (agonist; GuideToPharmacology)
RORC2 INVERSE AGONIST 66 [PMID: 30130103]: RORC (agonist; GuideToPharmacology)
SR2211: RORC (agonist; GuideToPharmacology)
COMPOUND 32 [PMID: 31638797]: RORC (agonist; GuideToPharmacology)
COMPOUND 14 [SCHNUTE ET AL., 2023]: RORC (agonist; GuideToPharmacology)
MRL-871: RORC (agonist; GuideToPharmacology)
XY101: RORC (agonist; GuideToPharmacology)
25-HYDROXYCHOLESTEROL: RORC (agonist; GuideToPharmacology); GPR183 (agonist; GuideToPharmacology); NPC1 (DTC)
TAK-828F: RORC (agonist; GuideToPharmacology, TTD)
GSK2981278: RORC (agonist; GuideToPharmacology, TTD)
AZD0284: RORC (agonist; GuideToPharmacology, TTD)
CINTIRORGON: RORC (agonist; GuideToPharmacology, TTD)
JTE-151: RORC (inhibitor; ChEMBL)
COMPOUND 25 [ZHANG ET AL., 2020]: RORC (modulator; GuideToPharmacology)
DS-6501B: ROS1 (CIViC)
NPS-1034: ROS1 (JAX-CKB)
FORITINIB SUCCINATE: ROS1 (JAX-CKB); ALK (JAX-CKB)
ALK/C-MET INHIBITOR TQ-B3139: ROS1 (JAX-CKB); ALK (JAX-CKB); EML4 (JAX-CKB)
PROCYSTEINE: ROS1 (TTD)
SODIUM PYRUVATE: ROS1 (TTD)
TAFENOQUINE: ROS1 (TTD); G6PD (FDA, PharmGKB)
Imidazo[1,2-b]pyridazine derivative 1: ROS1 (TTD); NTRK1 (TTD)
Imidazo[1,2-b]pyridazine derivative 3: ROS1 (TTD); NTRK1 (TTD)
Imidazo[1,2-b]pyridazine derivative 2: ROS1 (TTD); NTRK1 (TTD)
ALK INHIBITOR ASP3026: ROS1 (inhibitor; CancerCommons); ALK (inhibitor; CancerCommons, JAX-CKB, MyCancerGenome, TALC, TTD); EML4 (JAX-CKB)
ZIDESAMTINIB: ROS1 (inhibitor; GuideToPharmacology, JAX-CKB); NTRK1 (inhibitor; GuideToPharmacology)
NSC-15520: RPA1 (DTC)
Leber's congenital amaurosis gene therapy: RPE65 (TTD)
